Relations of Homo sapiens GABRQ in MSigDB transcription factor motif sets, through Pathway Commons

GABRQ has its expression controlled by EGR2; MYOD1; POU2F1; TCF3; ZEB1.